protein complex involved in cell adhesion
Rattus norvegicus, Gene Ontology annotations

Any protein complex that is capable of carrying out some part of the process of cell adhesion to the cell matrix or to another cell.

Identifier: GO:0098636
Parent terms: is a protein-containing complex
Child terms with annotated genes: integrin complex (32); protein complex involved in cell-cell adhesion (7); protein complex involved in cell-matrix adhesion (11)
Aspect: cellular component
Evidence codes: IBA biological aspect of ancestor; IEA electronic annotation; ISO sequence orthology; ISS sequence or structural similarity

Genes annotated directly (5):
- Cd28 (Cd28 molecule): part of, ISO
- Cd80 (Cd80 molecule): part of, ISO
- Ctla4 (cytotoxic T-lymphocyte-associated protein 4): part of, IEA; ISO
- Jam2 (junctional adhesion molecule 2): part of, ISO
- Jam3 (junctional adhesion molecule 3): part of, ISS; IBA; ISO

Further genes annotated to more specific terms (49):
- Nrxn1 (neurexin 1)
- Emilin3 (elastin microfibril interfacer 3)
- Tspan32 (tetraspanin 32)
- Pmp22 (peripheral myelin protein 22)
- Itgb3 (integrin subunit beta 3)
- Itgae (integrin subunit alpha E)
- Emilin1 (elastin microfibril interfacer 1)
- Itgad (integrin subunit alpha D)
- Lgals1 (galectin 1)
- Plau (plasminogen activator, urokinase)
- Lgals2 (galectin 2)
- Itgam (integrin subunit alpha M)
- Itgb1 (integrin subunit beta 1)
- Itga6 (integrin subunit alpha 6)
- Itga7 (integrin subunit alpha 7)
- Emilin2 (elastin microfibril interfacer 2)
- Tnc (tenascin C)
- Itgb7 (integrin subunit beta 7)
- Itgal (integrin subunit alpha L)
- Plaur (plasminogen activator, urokinase receptor)
- Itga1 (integrin subunit alpha 1)
- Itgax (integrin subunit alpha X)
- Itga8 (integrin subunit alpha 8)
- Itgb8 (integrin subunit beta 8)
- Itgav (integrin subunit alpha V)
- Itgbl1 (integrin subunit beta like 1)
- Izumo1 (izumo sperm-oocyte fusion 1)
- Col17a1 (collagen type XVII alpha 1 chain)
- Itga3 (integrin subunit alpha 3)
- Itga9 (integrin subunit alpha 9)
- Itgb2 (integrin subunit beta 2)
- Itga5 (integrin subunit alpha 5)
- Itga2 (integrin subunit alpha 2)
- Itgb6 (integrin subunit beta 6)
- Cttn (cortactin)
- Nlgn1 (neuroligin 1)
- Plp1 (proteolipid protein 1)
- Glipr1l1 (GLIPR1 like 1)
- Itgb5 (integrin subunit beta 5)
- Vtn (vitronectin)
- Itga11 (integrin subunit alpha 11)
- Itga4 (integrin subunit alpha 4)
- Itga2b (integrin subunit alpha 2b)
- Mmrn1 (multimerin 1)
- Lyn (LYN proto-oncogene, Src family tyrosine kinase)
- Tnn (tenascin N)
- Itga10 (integrin subunit alpha 10)
- Tnr (tenascin R)
- Itgb4 (integrin subunit beta 4)
